microRNA set: ureter epithelial cell differentiation (GO:0072192)
Species: Mus musculus
Database: miEAA, GO Annotations indirect mature

microRNAs (3):
mmu-miR-106b-5p, mmu-miR-17-5p, mmu-miR-20a-5p
